# SCC-4

Organism: Homo sapiens
Source: Harmonizome dataset COSMIC Cell Line Gene Mutation Profiles
Set type: cell line
Association: gene-cell line associations by mutation of gene in cell line
Measurement: gene mutation by data aggregation

Human squamous cell carcinoma cell line; established from the squamous cell carcinoma of the tongue from a 55-year-old man after radio- and chemotherapy in 1980. (BRENDA Tissue and Enzyme Source Ontology, BTO_0003775)

Genes (341):
AARSD1, ABCA12, ABCA2, ABHD12, ABHD17C, ABI3BP, ACAP2, ACOT13, ACSS3, ADAMTS17, ADAMTSL4, ADGRL1, AHNAK2, AHR, AIF1, ALS2CL, AMPD1, AMPD2, ANAPC1, ANGPTL5, ANKRD36, ANKRD6, ANKS1A, ANO6, ARHGAP4,
ARHGAP8, ARHGEF11, ARHGEF38, ARSI, ASPM, ATOSA, ATP2C1, ATP6V0A2, ATXN7, B3GNT7, BAG5, BCLAF1, BEND5, BIRC6, BLTP1, BMAL2, C6, CABYR, CALCRL, CARD6, CCDC13, CCR10, CD226, CD320, CD40LG,
CDAN1, CDC123, CDH19, CDH20, CDHR2, CDK14, CDKN2A, CDON, CENPF, CGN, CHD4, CHRAC1, CHRNA9, CIBAR1, CLCA4, CLSPN, CLSTN2, CNTF, CORO7, CPT1A, CR2, CSMD2, CTSW, CYP4F8, DCAF12L1,
DCC, DDX28, DISP3, DNAH11, DNAH14, DNAH7, DNAJB5, DNHD1, DNTTIP2, EIF2D, EPG5, EPHA2, EPHB3, EPO, ESRP2, ESYT1, F11, FARP2, FASLG, FBH1, FBXO30, FCGBP, FLG, FMN2, FMOD,
FOXB2, FRG2C, FSCB, FTH1P19, FUT6, GATA6, GEMIN4, GJB6, GMPPA, GPATCH4, GRB7, GRK5, GRM5, HECW2, HEPACAM2, HHLA2, HLA-B, HLA-C, HMCN1, HNRNPM, HOXD4, HPSE2, HSPA14, HTR3E, IDE,
IGSF3, IL36A, INO80, INPP5J, INPPL1, IQGAP1, IQGAP3, ITGB1, JAKMIP1, KAT14, KAT6B, KDM3A, KHNYN, KIAA1549, KIF1A, KIF6, KIR2DL1, KIR2DL3, KLHL1, KLHL2, KLRC3, KMT2D, KNL1, KRTAP10-12, KRTAP4-3,
KRTAP5-7, LAMC1, LARGE2, LCN12, LILRA2, LMNA, LNPEP, LOC390956, LONP1, LRIT3, LRP1B, LRRK2, LY75, LYST, LYZL1, MAGEB16, MAN2B2, MAP7D3, MAPK15, MCM5, MDGA2, MEIS1, MICAL2, MPP4, MRPL54,
MUC16, MUC17, MUC20, MUC4, MYF5, MYH7, MYLK, MYO7A, MYO7B, MYPN, NAP1L4, NCAPH, NF1, NFIB, NIF3L1, NINL, NLRP4, NPAS4, NPSR1, NSD1, NTMT2, ODAD1, OIT3, OMA1, OR10G4,
OR51A2, OR51A7, OR51I1, OR52A1, OR5AK2, OR6C6, OTOF, OTOP1, P4HA1, PAQR9, PARP12, PARP6, PCDH12, PCDHA13, PCM1, PCYT2, PDE1C, PDE4DIP, PDGFRL, PDHA2, PER3, PEX11B, PHRF1, PICK1, PIEZO1,
PIEZO2, PIK3C2A, PLA2G4F, PLD1, PNMA2, PNMA8B, PNN, POLI, POM121L12, POTEF, POTEJ, PPP4R1, PRKAA1, PRR5-ARHGAP8, PTCHD4, PTGES3L-AARSD1, PTPN12, RABEP1, RABL6, RALB, RALGDS, RANBP6, RBCK1, RBM28, RBMXL3,
RC3H1, RCC2, RFC4, RHOT2, RPIA, RPS3, RUFY4, RYR1, RYR3, SACK1G, SCN2A, SCUBE1, SEC24C, SEMG1, SETD6, SFTPD, SGPL1, SIRT1, SLC17A7, SLC17A9, SLC22A16, SLC28A1, SLC7A8, SLCO1C1, SLITRK3,
SMARCA5, SMG5, SNTG2, SPANXD, SPARCL1, SPTBN2, SSTR3, STAG2, STAT2, STK17B, SVEP1, SYTL4, TAS2R16, TBCE, TBX15, TEKT3, THNSL2, TLR3, TMC4, TMEM150A, TMEM177, TMEM95, TMPRSS11A, TMPRSS7, TNNI3K,
TOLLIP, TP53, TRIP11, TRRAP, TRUB1, TSPAN3, TSPOAP1, TTC21B, TTN, U2AF2, UAP1, UBE3A, UNC45B, USP7, VCAN, VN1R1, VPS45, VWDE, WDR12, WDR87, WFS1, WIPF1, XIRP2, YBX1, YEATS2,
YIPF7, YTHDC2, ZDHHC7, ZIC4, ZMYND10, ZNF283, ZNF335, ZNF483, ZNF516, ZNF622, ZNF646, ZNF689, ZNF766, ZNF878, ZSCAN1, ZSCAN5B
